Organism: Candidozyma auris
Source: Gene Ontology annotations
Aspect: biological process
Evidence codes: IEA electronic annotation

Genes annotated directly (1):
- B9J08_000353: acts upstream of or within, IEA

GO term: nuclear-transcribed mRNA catabolic process, non-stop decay
The chemical reactions and pathways resulting in the breakdown of the transcript body of a nuclear-transcribed mRNA that is lacking a stop codon.
Identifier: GO:0070481
Synonyms: non-stop decay; non-stop mRNA decay; nonstop mRNA decay; nuclear-transcribed mRNA breakdown, non-stop decay; nuclear-transcribed mRNA catabolism, non-stop decay; nuclear-transcribed mRNA degradation, non-stop decay
Parent terms: is a nuclear-transcribed mRNA catabolic process
